# inner ear morphogenesis

Organism: Homo sapiens
Source: Harmonizome dataset GO Biological Process Annotations 2025
Set type: biological process
Association: gene-biological process associations from curated gene annotations
Measurement: association by literature curation

The process in which the anatomical structures of the inner ear are generated and organized. The inner ear is the structure in vertebrates that contains the organs of balance and hearing. It consists of soft hollow sensory structures (the membranous labyrinth) containing fluid (endolymph) surrounded by fluid (perilymph) and encased in a bony cavity (the bony labyrinth). It consists of two chambers, the sacculus and utriculus, from which arise the cochlea and semicircular canals respectively. (Gene Ontology, GO_0042472)

Genes (29):
ATP6V1B1, CHD7, DCANP1, EPHB2, FGFR2, HOXA1, HPN, MYO3A, MYO3B, MYO6, NECTIN1, NECTIN3, NEUROG1, OTOP1, PAX2, PAX8, POU3F4, SIX1, SOBP, SOX9, SPARC, TBX1, TBX18, TFAP2A, TIFAB,
TMIE, TTC39C, USH1C, ZIC1

Link: http://amigo.geneontology.org/amigo/term/GO:0042472
